# cellular response to tumor cell

Organism: Sus scrofa
Source: Gene Ontology annotations
Aspect: biological process
Evidence codes: IEA electronic annotation; ISS sequence or structural similarity

Any process that results in a change in state or activity of a cell (in terms of movement, secretion, enzyme production, gene expression, etc.) as a result of a stimulus from a tumor cell.

Genes annotated directly (4):
- IGFBPL1 (insulin like growth factor binding protein like 1): involved in, IEA
- NOTCH2 (notch receptor 2): involved in, IEA
- NOTCH1 (notch receptor 1): involved in, IEA
- TXNIP (thioredoxin interacting protein): involved in, ISS; IEA

Identifier: GO:0071228
Parent terms: is a response to tumor cell; is a cellular response to biotic stimulus
